GO term: endoplasmic reticulum stress-induced pre-emptive quality control
Species: Xenopus tropicalis
Database: Gene Ontology annotations
Description: The response to endoplasimic reticulum stress in which nascent proteins are degraded by attenuation of their translocation into the ER followed by rerouting to the cytosol without cleavage of the signal peptide, and subsequent degradation by the proteasome.
Identifier: GO:0061857
Synonyms: ER pQC; ER stress-indiced pre-emptive quality control
Parent terms: is a response to endoplasmic reticulum stress
Aspect: biological process
Evidence codes: ISS sequence or structural similarity

Genes annotated directly (1):
- vcp (valosin containing protein): acts upstream of or within, ISS
